Organism: Rattus norvegicus
Source: Rat Genome Database disease ontology annotations
Evidence codes: ISO sequence orthology

Genes annotated directly (1):
- Pdgfb (platelet derived growth factor subunit B): ISO from ClinVar PMID:25741868

Disease: Ageusia
Complete or severe loss of the subjective sense of taste, frequently accompanied by OLFACTION DISORDERS.
Identifier: DOID:9006039
Synonyms: Hypogeusia; Hypogeusias; Hysterical Ageusia; Hysterical Ageusias; Taste Blindness
Parent terms: is a Taste Disorders
